# MYR2 binding targets

Organism: Arabidopsis thaliana
Source: Plant Cistrome DAP-seq (O'Malley et al. 2016)
Assay: DAP-seq on PCR-amplified, unmethylated leaf genomic DNA
Peaks: 5833
Target rule: peak summit from 1,000 bp upstream to 200 bp downstream of the gene start

Genes with a peak near their start (1930):
A/N-InvB, AAP8, AAT, ABA2, ABC4, ABCA4, ABCC1, ABCC15, ABCC2, ABCC4, ABCC5, ABIL3, ACA1, ACBP3, ACHT3, ACO2, ACR4, ACR6, ADF3, ADH1, ADS1, AGD11, AGL105, AGL28, AGL71,
AGL75, AGO9, AGP20, AGP22, AGT2, AHA10, AHP3, AIL7, ALA3, ALDH10A9, ALDH11A3, ALN, AMT1;4, AMT1;5, AMT2, AO4, APG10, APO3, APR1, APS2, APS3, APT5, ARF16, ARF17, ARF4,
ARF6, ARFB1A, ARR4, ASN3, AT1G01115, AT1G01130, AT1G01770, AT1G01910, AT1G02030, AT1G02630, AT1G03106, AT1G03365, AT1G03650, AT1G03670, AT1G04300, AT1G05280, AT1G05894, AT1G06830, AT1G07190, AT1G07440, AT1G07485, AT1G07940, AT1G08005, AT1G08040, AT1G08165,
AT1G08310, AT1G09640, AT1G10000, AT1G10020, AT1G10120, AT1G10350, AT1G11480, AT1G12290, AT1G12450, AT1G12470, AT1G12810, AT1G12938, AT1G12960, AT1G13570, AT1G13810, AT1G13920, AT1G14210, AT1G14710, AT1G15030, AT1G15120, AT1G15230, AT1G15240, AT1G15450, AT1G15790, AT1G16020,
AT1G16445, AT1G16760, AT1G16825, AT1G16870, AT1G17147, AT1G17150, AT1G17500, AT1G17780, AT1G17790, AT1G17860, AT1G18410, AT1G18420, AT1G18770, AT1G18773, AT1G18820, AT1G19000, AT1G19200, AT1G19210, AT1G19373, AT1G19376, AT1G19460, AT1G20460, AT1G20735, AT1G20790, AT1G20800,
AT1G20940, AT1G21380, AT1G21835, AT1G22100, AT1G22160, AT1G22403, AT1G22470, AT1G22600, AT1G22610, AT1G23110, AT1G23120, AT1G23140, AT1G23460, AT1G23650, AT1G23670, AT1G23830, AT1G23880, AT1G23940, AT1G24256, AT1G24320, AT1G24420, AT1G24430, AT1G24440, AT1G25550, AT1G26200,
AT1G26400, AT1G26640, AT1G26650, AT1G26771, AT1G26773, AT1G27070, AT1G27090, AT1G27530, AT1G27550, AT1G27860, AT1G28135, AT1G28240, AT1G28500, AT1G28530, AT1G28640, AT1G29180, AT1G29830, AT1G30016, AT1G30240, AT1G30290, AT1G30300, AT1G30470, AT1G30550, AT1G30800, AT1G30880,
AT1G31490, AT1G31790, AT1G31910, AT1G31950, AT1G32360, AT1G33055, AT1G33340, AT1G33415, AT1G33780, AT1G33900, AT1G33910, AT1G34041, AT1G34060, AT1G34070, AT1G34320, AT1G34480, AT1G35410, AT1G36070, AT1G36095, AT1G36640, AT1G37113, AT1G43630, AT1G48090, AT1G48325, AT1G48570,
AT1G48580, AT1G48950, AT1G49015, AT1G49475, AT1G49560, AT1G49700, AT1G50100, AT1G50110, AT1G50603, AT1G51340, AT1G51380, AT1G51610, AT1G52070, AT1G52130, AT1G52330, AT1G52460, AT1G52470, AT1G53040, AT1G53350, AT1G53410, AT1G53690, AT1G53770, AT1G54575, AT1G54880, AT1G55700,
AT1G55750, AT1G55770, AT1G55928, AT1G56418, AT1G57670, AT1G57690, AT1G57720, AT1G58025, AT1G58280, AT1G60340, AT1G60370, AT1G60590, AT1G60783, AT1G61240, AT1G61410, AT1G61415, AT1G61860, AT1G62250, AT1G62421, AT1G63230, AT1G63480, AT1G63660, AT1G64295, AT1G64470, AT1G64590,
AT1G65295, AT1G65483, AT1G65720, AT1G66060, AT1G66210, AT1G66780, AT1G66810, AT1G66820, AT1G66900, AT1G67150, AT1G67238, AT1G67540, AT1G67600, AT1G67855, AT1G67860, AT1G67865, AT1G67870, AT1G67890, AT1G68160, AT1G68180, AT1G68260, AT1G68430, AT1G68650, AT1G68670, AT1G68680,
AT1G69290, AT1G69340, AT1G69510, AT1G69520, AT1G70030, AT1G70280, AT1G70430, AT1G70505, AT1G70900, AT1G70990, AT1G71410, AT1G71695, AT1G71850, AT1G72020, AT1G72030, AT1G72250, AT1G72460, AT1G72480, AT1G72550, AT1G72620, AT1G72890, AT1G73325, AT1G73580, AT1G73630, AT1G74205,
AT1G74220, AT1G74250, AT1G74330, AT1G74510, AT1G74730, AT1G74929, AT1G74940, AT1G75163, AT1G75166, AT1G75200, AT1G75210, AT1G75295, AT1G75360, AT1G75620, AT1G76280, AT1G76350, AT1G76550, AT1G76640, AT1G77570, AT1G77855, AT1G77910, AT1G78140, AT1G78150, AT1G79030, AT1G79190,
AT1G79480, AT1G80130, AT1G80280, AT1G80500, AT1G80930, AT1G80940, AT2G01010, AT2G01020, AT2G01021, AT2G01023, AT2G01160, AT2G01275, AT2G01610, AT2G02148, AT2G03010, AT2G03180, AT2G03505, AT2G04220, AT2G05400, AT2G05420, AT2G05540, AT2G05600, AT2G05760, AT2G07362, AT2G08986,
AT2G09795, AT2G12977, AT2G14660, AT2G14810, AT2G15280, AT2G15360, AT2G16016, AT2G16030, AT2G16040, AT2G16050, AT2G16250, AT2G16586, AT2G16595, AT2G17140, AT2G17150, AT2G17160, AT2G17660, AT2G17785, AT2G18240, AT2G18590, AT2G18670, AT2G19270, AT2G20010, AT2G20110, AT2G20210,
AT2G21920, AT2G21930, AT2G22030, AT2G22088, AT2G22100, AT2G22400, AT2G22620, AT2G23060, AT2G23142, AT2G23171, AT2G23348, AT2G23390, AT2G23790, AT2G24250, AT2G24370, AT2G24380, AT2G24390, AT2G24550, AT2G24580, AT2G24600, AT2G24700, AT2G24830, AT2G24834, AT2G25130, AT2G25370,
AT2G25770, AT2G25910, AT2G26690, AT2G27402, AT2G27630, AT2G27980, AT2G28080, AT2G28330, AT2G28430, AT2G28440, AT2G28620, AT2G29150, AT2G29520, AT2G29770, AT2G29810, AT2G29820, AT2G29830, AT2G30000, AT2G30530, AT2G30540, AT2G31271, AT2G31490, AT2G31945, AT2G32050, AT2G32350,
AT2G32470, AT2G32580, AT2G32750, AT2G32970, AT2G33000, AT2G33090, AT2G33170, AT2G33250, AT2G33260, AT2G33420, AT2G33550, AT2G33710, AT2G33815, AT2G34123, AT2G34380, AT2G34400, AT2G34740, AT2G34810, AT2G35070, AT2G35310, AT2G35470, AT2G35480, AT2G36140, AT2G36145, AT2G36261,
AT2G36330, AT2G36690, AT2G37050, AT2G37400, AT2G37420, AT2G37470, AT2G37730, AT2G37840, AT2G37880, AT2G38365, AT2G38640, AT2G38646, AT2G38660, AT2G38740, AT2G38780, AT2G38820, AT2G39320, AT2G39640, AT2G39650, AT2G39851, AT2G40095, AT2G40120, AT2G40205, AT2G40230, AT2G40240,
AT2G40270, AT2G40390, AT2G40500, AT2G41330, AT2G41620, AT2G41710, AT2G41910, AT2G42388, AT2G42390, AT2G42885, AT2G43140, AT2G43180, AT2G43780, AT2G43850, AT2G43860, AT2G43990, AT2G44000, AT2G44130, AT2G44230, AT2G44260, AT2G44320, AT2G44580, AT2G44770, AT2G45126, AT2G45500,
AT2G46060, AT2G46140, AT2G46190, AT2G46200, AT2G46490, AT2G46915, AT2G47530, AT3G01311, AT3G01313, AT3G01360, AT3G01570, AT3G01572, AT3G01580, AT3G01960, AT3G02120, AT3G02468, AT3G02650, AT3G02690, AT3G02880, AT3G03080, AT3G03170, AT3G03240, AT3G03270, AT3G03500, AT3G03790,
AT3G04040, AT3G04480, AT3G04485, AT3G04640, AT3G04650, AT3G04760, AT3G05060, AT3G05320, AT3G05425, AT3G05430, AT3G05500, AT3G05540, AT3G05936, AT3G06019, AT3G06200, AT3G06620, AT3G07090, AT3G07250, AT3G07260, AT3G07710, AT3G07720, AT3G07790, AT3G08890, AT3G08990, AT3G09340,
AT3G09570, AT3G09580, AT3G09585, AT3G09590, AT3G09975, AT3G09980, AT3G10195, AT3G10200, AT3G10210, AT3G10415, AT3G10440, AT3G11310, AT3G12180, AT3G12502, AT3G12775, AT3G12850, AT3G12860, AT3G13160, AT3G13223, AT3G13224, AT3G13277, AT3G13310, AT3G13600, AT3G13898, AT3G14172,
AT3G14205, AT3G14280, AT3G14390, AT3G14670, AT3G15070, AT3G15080, AT3G15350, AT3G15395, AT3G15630, AT3G15640, AT3G16510, AT3G16740, AT3G16800, AT3G17155, AT3G17230, AT3G17410, AT3G17998, AT3G18215, AT3G18870, AT3G18880, AT3G19970, AT3G20280, AT3G20362, AT3G20365, AT3G20380,
AT3G20900, AT3G20978, AT3G20980, AT3G21000, AT3G21360, AT3G21600, AT3G21620, AT3G21710, AT3G21790, AT3G21910, AT3G22030, AT3G22040, AT3G22142, AT3G22350, AT3G22421, AT3G22580, AT3G22850, AT3G22968, AT3G22970, AT3G22980, AT3G23390, AT3G24000, AT3G24180, AT3G24820, AT3G24830,
AT3G25030, AT3G25233, AT3G25240, AT3G25400, AT3G25720, AT3G26010, AT3G26730, AT3G27100, AT3G27150, AT3G27860, AT3G28190, AT3G28430, AT3G28550, AT3G28620, AT3G28956, AT3G28958, AT3G29130, AT3G29270, AT3G29375, AT3G29830, AT3G30160, AT3G30841, AT3G32960, AT3G43110, AT3G43250,
AT3G43580, AT3G43623, AT3G44006, AT3G44510, AT3G44755, AT3G44820, AT3G45210, AT3G45242, AT3G45245, AT3G45540, AT3G45555, AT3G45660, AT3G46070, AT3G46950, AT3G46990, AT3G47070, AT3G47200, AT3G48030, AT3G48060, AT3G48570, AT3G48710, AT3G48980, AT3G49080, AT3G49100, AT3G49307,
AT3G49480, AT3G49520, AT3G49540, AT3G49550, AT3G49551, AT3G49725, AT3G49740, AT3G49744, AT3G49900, AT3G49960, AT3G50170, AT3G50210, AT3G50320, AT3G50373, AT3G50620, AT3G50640, AT3G51075, AT3G51220, AT3G51510, AT3G51930, AT3G52870, AT3G52920, AT3G53065, AT3G53310, AT3G53470,
AT3G53560, AT3G53580, AT3G53611, AT3G53740, AT3G53810, AT3G53840, AT3G53960, AT3G54440, AT3G54450, AT3G54802, AT3G55700, AT3G55760, AT3G55795, AT3G55860, AT3G55870, AT3G56480, AT3G56590, AT3G56760, AT3G56930, AT3G57157, AT3G57630, AT3G58110, AT3G58220, AT3G58230, AT3G58240,
AT3G58290, AT3G58430, AT3G58520, AT3G58720, AT3G58900, AT3G59750, AT3G59890, AT3G59910, AT3G60260, AT3G60480, AT3G60490, AT3G60910, AT3G61118, AT3G61410, AT3G61800, AT3G61962, AT3G62200, AT3G62422, AT3G62650, AT3G62930, AT3G62940, AT4G00238, AT4G00305, AT4G00320, AT4G00500,
AT4G00520, AT4G00590, AT4G00670, AT4G00990, AT4G01023, AT4G01328, AT4G02180, AT4G02840, AT4G03115, AT4G03120, AT4G03250, AT4G03450, AT4G04340, AT4G04790, AT4G04972, AT4G05270, AT4G05590, AT4G08230, AT4G08670, AT4G08874, AT4G08875, AT4G09012, AT4G09190, AT4G09360, AT4G09520,
AT4G09950, AT4G10400, AT4G10500, AT4G10820, AT4G10870, AT4G11100, AT4G11990, AT4G12065, AT4G12220, AT4G12230, AT4G12680, AT4G13030, AT4G13060, AT4G13110, AT4G13580, AT4G13885, AT4G13968, AT4G13992, AT4G14170, AT4G14290, AT4G14300, AT4G14305, AT4G14385, AT4G14390, AT4G14490,
AT4G14500, AT4G15053, AT4G15390, AT4G15680, AT4G15690, AT4G15700, AT4G15740, AT4G15810, AT4G15820, AT4G16030, AT4G16230, AT4G16475, AT4G16630, AT4G16650, AT4G16695, AT4G17350, AT4G17483, AT4G17612, AT4G17620, AT4G17680, AT4G17720, AT4G17790, AT4G18110, AT4G18372, AT4G18375,
AT4G18500, AT4G18520, AT4G18740, AT4G18840, AT4G18870, AT4G18930, AT4G18950, AT4G19045, AT4G19050, AT4G19160, AT4G19390, AT4G19430, AT4G19450, AT4G19500, AT4G20290, AT4G20350, AT4G20880, AT4G20980, AT4G21060, AT4G21110, AT4G21630, AT4G22265, AT4G23000, AT4G23900, AT4G24231,
AT4G24780, AT4G24950, AT4G25150, AT4G25610, AT4G25620, AT4G25870, AT4G26180, AT4G26350, AT4G26620, AT4G26670, AT4G26810, AT4G26820, AT4G26830, AT4G26980, AT4G27250, AT4G27435, AT4G27850, AT4G28030, AT4G28230, AT4G29100, AT4G29360, AT4G29370, AT4G29790, AT4G29950, AT4G29970,
AT4G30040, AT4G30240, AT4G30370, AT4G30490, AT4G31130, AT4G31520, AT4G31680, AT4G32130, AT4G32265, AT4G32290, AT4G32700, AT4G33370, AT4G33490, AT4G33540, AT4G33550, AT4G33660, AT4G33666, AT4G33770, AT4G33900, AT4G33905, AT4G34170, AT4G34310, AT4G34360, AT4G34630, AT4G34810,
AT4G35690, AT4G35750, AT4G35870, AT4G35880, AT4G36440, AT4G36580, AT4G36640, AT4G36750, AT4G36850, AT4G37170, AT4G37175, AT4G37180, AT4G37250, AT4G37560, AT4G38060, AT4G38340, AT4G38980, AT4G39050, AT4G39630, AT4G39810, AT4G39925, AT4G39986, AT5G01030, AT5G01130, AT5G01320,
AT5G01732, AT5G02080, AT5G02220, AT5G02610, AT5G02890, AT5G02960, AT5G02970, AT5G03030, AT5G03110, AT5G03330, AT5G03440, AT5G03445, AT5G03995, AT5G04386, AT5G04680, AT5G04910, AT5G04980, AT5G05050, AT5G05330, AT5G05365, AT5G05520, AT5G05790, AT5G05795, AT5G05985, AT5G06440,
AT5G06670, AT5G06800, AT5G06890, AT5G07590, AT5G07710, AT5G07740, AT5G07770, AT5G08250, AT5G08300, AT5G09300, AT5G09570, AT5G09620, AT5G09910, AT5G10340, AT5G10690, AT5G10710, AT5G11080, AT5G11480, AT5G11490, AT5G11600, AT5G11730, AT5G11970, AT5G12010, AT5G12100, AT5G12970,
AT5G13090, AT5G13720, AT5G13770, AT5G14330, AT5G14430, AT5G15175, AT5G15180, AT5G15940, AT5G15948, AT5G15950, AT5G16070, AT5G16130, AT5G16410, AT5G16420, AT5G16453, AT5G16590, AT5G16940, AT5G16950, AT5G17340, AT5G17360, AT5G18250, AT5G18362, AT5G18470, AT5G18630, AT5G18730,
AT5G18750, AT5G18910, AT5G18920, AT5G18970, AT5G19095, AT5G19340, AT5G19840, AT5G20447, AT5G20670, AT5G20790, AT5G20885, AT5G21080, AT5G21090, AT5G21910, AT5G23170, AT5G23590, AT5G23600, AT5G23640, AT5G23650, AT5G23850, AT5G24050, AT5G24460, AT5G25000, AT5G25080, AT5G25300,
AT5G25640, AT5G25750, AT5G25930, AT5G26290, AT5G26800, AT5G26990, AT5G28000, AT5G28150, AT5G28300, AT5G28320, AT5G28442, AT5G28740, AT5G32450, AT5G34780, AT5G35110, AT5G35230, AT5G36190, AT5G37410, AT5G37420, AT5G37430, AT5G37460, AT5G37667, AT5G37670, AT5G37790, AT5G37890,
AT5G37920, AT5G37960, AT5G38155, AT5G38160, AT5G38180, AT5G38212, AT5G38396, AT5G38570, AT5G38580, AT5G38820, AT5G39020, AT5G39030, AT5G39240, AT5G39250, AT5G39380, AT5G39410, AT5G39430, AT5G39471, AT5G39600, AT5G40270, AT5G40320, AT5G40520, AT5G41110, AT5G41120, AT5G41190,
AT5G41380, AT5G41430, AT5G41510, AT5G41614, AT5G41850, AT5G41970, AT5G42470, AT5G42610, AT5G42770, AT5G42825, AT5G43450, AT5G43455, AT5G43460, AT5G43950, AT5G44065, AT5G44470, AT5G44690, AT5G44705, AT5G45020, AT5G45350, AT5G45560, AT5G45640, AT5G46140, AT5G46770, AT5G46870,
AT5G46871, AT5G47190, AT5G47210, AT5G47380, AT5G47430, AT5G47435, AT5G47490, AT5G47700, AT5G47710, AT5G47740, AT5G47900, AT5G47980, AT5G48270, AT5G48590, AT5G48690, AT5G48760, AT5G48775, AT5G48960, AT5G49200, AT5G49210, AT5G49690, AT5G50270, AT5G50310, AT5G51170, AT5G51580,
AT5G51590, AT5G51730, AT5G51740, AT5G51780, AT5G51880, AT5G52420, AT5G52450, AT5G52550, AT5G52552, AT5G52580, AT5G52882, AT5G52890, AT5G53045, AT5G53048, AT5G53140, AT5G53360, AT5G53440, AT5G53451, AT5G53930, AT5G54010, AT5G54090, AT5G54095, AT5G54340, AT5G54820, AT5G54890,
AT5G54990, AT5G55125, AT5G55510, AT5G55690, AT5G55830, AT5G55980, AT5G56325, AT5G56440, AT5G56452, AT5G56670, AT5G56730, AT5G56790, AT5G56920, AT5G57700, AT5G57710, AT5G58595, AT5G59270, AT5G59600, AT5G59940, AT5G59945, AT5G60590, AT5G60940, AT5G60963, AT5G60964, AT5G61310,
AT5G61360, AT5G61390, AT5G61400, AT5G61540, AT5G61940, AT5G61970, AT5G62560, AT5G62730, AT5G62890, AT5G62900, AT5G62970, AT5G63120, AT5G63130, AT5G63150, AT5G63190, AT5G63700, AT5G63710, AT5G63740, AT5G63940, AT5G64170, AT5G64180, AT5G64572, AT5G64670, AT5G64710, AT5G64735,
AT5G64880, AT5G65660, AT5G66817, AT5G66940, AT5G67265, AT5G67490, ATCHX7, ATCS, ATG3, AtIPCS3, ATJ6, ATK4, ATL63, ATL8, ATM1, ATMAP65-6, ATMRK1, ATP-PRT1, ATSK12, ATSPS4F, ATSYTF, ATTRX4, ATX2, B ALPHA, BAM1,
BAP2, BBX12, BCAT-2, BCAT7, BETA-OHASE 2, BFT, bHLH39, BIP2, BLH3, BLH4, BMY3, BPM2, BUB3.1, BXL2, BZIP28, BZIP34, bZIP5, BZIP53, CAD1, CAF1, CAM5, CaS, CAT3, CAT6, CBL1,
CCA1, CDC20.1, CDC48B, CDKB2;2, CDS2, CDT1B, CEN2, CF9, CHL, CHLM, CHR17, CHUP1, CIP1, CIPK15, CIPK19, CIPK20, CJD1, CLL2, CLPR4, CNGC18, CNX2, CP12-3, CP33, CPK14, CPK21,
CPK27, CRCK1, CRF3, CRF8, CRK10, CRK25, CRTISO, CUL1, CXE13, CYC1BAT, CYCB2;3, CYCD3;2, CYP704A2, CYP705A18, CYP705A3, CYP709B1, CYP71B25, CYP71B4, CYP72A9, CYP86A2, CYP86B1, CYP91A2, CYS1, CYTC-1, D6PKL2,
DA1, DEG15, DER1, DGAT2, DGD1, DGD2, DGK4, DHNAT1, DHS, DiT1, DMC1, DNF, DPL1, DSS1(V), DUR3, DUT1, E1 ALPHA, ECA4, ECS1, ECT1, ECT5, ECT6, ECT8, EDA30, EDR1,
EEL, EGL3, EICBP.B, EIF2 ALPHA, EIF3C, EIF4B1, EIF4B2, ELF4-L2, emb1187, EMB2107, EMB2217, EMB2765, EMB2799, EMB2804, EML1, EMP1, ENODL22, ENODL4, ENODL6, ENP, ENT7, EPR1, ER, ERD5, ERF1,
ERF15, ETP1, EXO70G1, EXPA2, FAAH, FAC19, FAD6, FAP2, FBA2, FBA8, Fes1A, FH, FIM5, FIP2, FKBP12, FKBP15-1, FLA18, FLA20, FLD, FLP1, FMO GS-OX5, FRL1, FRO2, FRS7, FSD3,
FTSH12, FUM1, FUS9, FYPP3, G3Pp3, GAD4, GAE3, GAMMA CAL2, GAMMA-VPE, GAPC1, GAPC2, GATA10, GATA14, GATA20, GATA6, GATL3, GAUT12, GC4, GCP2, GDH3, GDPD2, GDPD3, GDPD5, GDPD6, GDU6,
GDU7, GER1, GGT1, GH3.3, GH9A3, GID1A, GIL1, GLB3, GLIP6, GLN1;4, GLR1.3, GLU2, GolS3, GPP1, GR-RBP5, GRIK1, GRP2B, GSR 1, GSTF10, GSTL1, GSTZ2, GUN5, GUS1, HAK5, HAM1,
HB-7, HB22, HBP5, HCF153, HD2B, HDR, HEB2, HEMA2, HEMC, HHP4, HIR2, HMA2, HOL1, HPL1, HSFA1E, HTA7, HTA8, HTB11, HVA22E, HVA22F, IAA19, IDH2, IGPD, ILL1, IMPA-2,
IMS2, INO, INT4, iPGAM1, IPS1, IRT1, ISA3, ITPK4, IWS1, J8, JAG, JAX1, KCS13, KP1, KPL, KT5, KUP3, LAS, LATE, LBD35, LBD5, LBD7, LBD8, LCB2, LCR10,
LCR37, LCR55, LCR75, LCR81, LEA18, LEC1, LecRK-I.9, LEW1, LFR, LGT8, LHCA1, LHCA4, LHT1, LIF2, LIN2, LIS, LOH1, LON2, LOS2, LOX1, LOX4, LRX2, LST8-2, LTI78, LURE1.1,
LZF1, MAB1, MAPKKK14, MAPKKK21, MBD10, MC2, MC3, MCC1, MCM3, MCT1, MEE26, MEE39, MEE51, MEF19, MEF20, MENG, MES16, MET1, MGD2, MGDC, MGT2, MGT9, MIOX5, MIR156a, MIR157c,
MIR158a, MIR162a, MIR169d, MIR169e, MIR169f, MIR169g, MIR169k, MIR169l, MIR169m, MIR169n, MIR173, MIR395e, MIR395f, MIR398a, MIR399a, MIR399c, MIR472, MIR778, MIR827, MIR833a, MIR844, ML3, MS1, MS2, MSL2,
MSRB2, MSRB3, MSS3, MT3, mtACP2, MTM2, MTR4, MUTE, MYB0, MYB119, MYB12, MYB31, MYB41, MYB62, MYB80, MYR2, NAC006, NAC048, NAC13, NADK1, NADK2, NAGS2, NAI2, NAKR1, NAKR2,
NAP, NAP57, NDA2, NDB2, NDPK1, NEDD1, NET1B, NET2C, NF-YA5, NF-YA7, NF-YA9, NF-YB12, NF-YC9, NFXL1, NHL8, NHX4, NIT1, NIT4, NLP7, NP2, NPC4, NPQ7, NRAMP2, NRAMP5, NRP1,
NRPB9B, NRT1.6, NRT1.8, NRT2.4, NSP1, NSP3, NTL, NTRB, NUDT8, NUDX23, OPR2, OPT1, OPT2, OPT9, ORC4, ORG1, OTP82, PAB4, PAB6, PAE2, PAG1, PAH1, PAP10, PAP11, PAP14,
PAP17, PAP19, PAP21, PAP24, PAP25, PAP5, PAP6, PAPS2, PARG2, PBP1, pBRP2, PCN, PCR11, PDAT, PDCB5, PDIL1-2, PECT1, PEN3, PEPC1, PERK8, PEX11D, PEX19-1, PEX3, PFA-DSP1, PFA-DSP4,
PFD1, PFK5, PGDH, PGIP2, PGK, PGR5-LIKE A, PHIP1, PHO2, Phox3, PHP, PHT1;1, PHT1;4, PHT1;6, PHT4;2, PHT4;3, PI4K GAMMA 7, PIA1, PIRL6, PK1, PLA2-BETA, PLAT1, PLAT3, PLC5, PLDALPHA3, PLDP2,
PME1, PME3, PMEI5, PMI15, PNP-A, POM1, PP2-A2, PP2-B1, PP2C5, PP2C74, PPa2, PPa4, PPC2, PPC3, PPCK1, PPCK2, PPD5, PRA1.A2, PRA1.B4, PRORP1, PRS2, PRXCB, PRXQ, PS2, PSAD-2,
PUB23, PUB39, PUB4, PUP14, PUP4, PUP9, PUT4, PWP2, PYL7, QKY, QS, QUA3, RAB11c, RAB1A, RAB28, RAB7A, RABG3c, RACK1B_AT, RALFL2, RAP2.2, RBCS3B, RBL1, RDH2, REM1, RHD1,
RHD4, RHF2A, RHS19, RIC10, RID2, RL1, RL2, RLF, RLK, RLK4, RLK902, RLP16, RLP3, RLP45, RLP50, RLP55, RNR1, RNS1, RNS2, ROC5, RPL27AB, RPL3P, RR22, RSL2, RSW10,
RTFL12, RTFL4, RTM1, RTM3, SAG12, SAG13, SAG18, SAL2, SAMDC, SAR1, SAUL1, SBH1, SBPASE, SC35, SCL14, SCL5, scpl23, scpl35, SCPL43, SCPL49, SCPL9, SCRL4, SCRL5, SDE5, SDG40,
SDH7, SDR4, SEC8, SEP2, SEP4, SGP1, SHA, SHA1, SIGC, SIGE, SIP1, SIP1;2, SIR, SIRANBP, SIZ1, SKP2A, SKS1, sks3, SLAH4, SLD2, SMP2, SMT1, SMU1, SNC4, SNF7.1,
SNOR30, SNRK2.3, SOB5, SOT17, SP1L4, SPA2, SPD1, SPL14, SPP, SPS1F, SPX1, SPX2, SPX3, SPX4, SQD2, SQS1, SRC2, SRG3, SRS2, SSL1, STH, STIPL1, STR18, STZ, SUB,
SUFE2, SUMM2, SUMO1, SYNC1, SYP23, SYP41, SYP61, SYTA, TAF4B, TAO1, TAS1A, TBL2, TBL35, TBL42, TBL45, TBP1, TCP1, TDP1, TET2, TGA3, TGG2, THO1, TIFY7, TIM23-1, TIM23-2,
TIM44-1, TIP1;3, TLP7, TMT2, TMT3, TOC33, TOPP6, TPI, TPP, TPR15, TPX2, TRFL1, TRIP-1, TRM23, TRM34, TRM82, TROL, TRP1, TT1, TT2, TTL, TUB2, TUB9, U2.2, U2AF35B,
UBP19, UBP8, UBQ13, UBQ7, UCH1, UGLYAH, UGT72E2, UGT73D1, UGT80B1, UGT84A2, UGT84A3, UK/UPRT1, UKL2, UMAMIT10, UMAMIT33, UMAMIT38, UNG, UPL6, UPS1, UPS5, URE, UREG, USP, UTr7, UXS5,
VAB1, VAM3, VDAC2, VEL3, VIM5, VLN2, VPS26B, VSP2, VTC4, WIH1, WRKY31, WRKY53, XBAT35, XERICO, XID, XPL1, XTH10, XTH28, XYL4, YSL1, YSL2, YSL7, YUC2, YUC9, ZAT7,
ZF2, ZFN3, ZIP5, ZKT, ZW18

Family: G2like
Product: Homeodomain-like superfamily protein
GEO sample: GSM1925309
